Elaphe quadrivirgata: curated Gene Ontology annotations
Source: UniProt-GOA
Evidence codes: EXP inferred from experiment

extracellular region (cellular component, GO:0005576)
- Q9PWI4 (Phospholipase A2 inhibitor gamma subunit A): located in, EXP PMID:10377258
- Q9PWI3 (Phospholipase A2 inhibitor gamma subunit B): located in, EXP PMID:10377258
- Q8AXS4 (Phospholipase A2 inhibitor alpha-like protein): located in, EXP PMID:14658760
